Gene list: nuclear lumen
Species: Homo sapiens
Database: Harmonizome dataset GO Cellular Component Annotations 2023
Description: The volume enclosed by the nuclear inner membrane. (Gene Ontology, GO_0031981)
Link: http://amigo.geneontology.org/amigo/term/GO:0031981
Set type: cellular component
Association: gene-cellular component associations from curated gene annotations
Measurement: association by literature curation

Genes (781):
BCKDHB, DEK, PARP2, ARL4A, FANCD2, TUT4, MCIDAS, INKA2, POU2F3, USP36, UTP14C, UTP15, TWIST2, RELA, RPP14, ZCCHC8, SMG6, ZNF300, SUB1, STK24, OARD1, TCEA1, ABTB1, POLN, MDN1,
UPF3A, BOP1, UTP20, RNF169, ACADVL, XRCC5, GPRC5B, RRP8, RRP7A, SCAF11, UTP23, NWD1, RARS1, TUT1, UBLCP1, CENPP, TRIM27, L3MBTL1, ZCCHC4, HINFP, XRCC1, EID3, RBMX2, NPM2, TMEM179B,
HMGA2, TERF1, UPF3B, CAPG, UTP6, GET3, DDX21, PNKP, PHF8, ZBTB14, IDH3G, ZNF655, TAF15, VCX3B, BCL6, TBCA, ARL14EP, C2CD4A, MYSM1, EIF4A3, PPM1B, NSUN5P2, PML, PHLDA1, VCX,
NMD3, EXOSC4, TOP2B, CCNT1, TBL3, COX7A2L, RBPJ, DDX11, MXI1, PYCARD, TENT4A, ZNF771, CDK4, ASIC2, FBL, ZFP69B, HSD3B1, DIS3, WDR55, EEF1E1, CRADD, NAT10, LLPH, GPRC5A, ZNF554,
NUP153, REXO5, TSPYL2, UTP25, CCDC137, GEMIN2, ARFGEF1, ZBTB33, TRAIP, S100A16, LIN28B, PLSCR1, NUB1, RPL18, PARP10, INO80E, PIM1, ZNF346, GLE1, DUX4L1, SELENBP1, MAK16, PIH1D1, TFIP11, CLN6,
FMR1, LDB2, RPL3, DHX33, TSG101, EXOSC7, ELP3, DIAPH2, EXOSC9, SPPL2B, UBE2T, KAT7, SBDS, CMPK1, PYM1, LOC101929977, SENP3, SF3B1, GNL3, TNFSF13B, NKRF, RPS6KA3, BAZ1A, RDM1, GJB4,
SNAPC5, SMARCB1, SYNE2, POLA1, ERCC6, ILF2, WDR43, DDX50, PCDH1, TCIM, BMAL2, EN2, METTL18, RBM7, ZNF354A, JUN, SURF2, CBX5, MAD2L2, FOXI1, SPTBN1, PINX1, FANCG, NOL6, EXOSC5,
SERPINB13, ZEB2, CKAP5, IQSEC1, MCM2, NOC3L, MCM10, BATF3, TENT4B, FILIP1, MLIP, CPS1, ADAD1, RGCC, RSL1D1, MORF4L2, PANO1, DCAF13, TP53TG5, POLR2A, DSN1, CPNE3, MAGI1, TRAF7, BAZ2A,
SLBP, PAK1IP1, NGDN, EIF6, SPC24, CEMIP2, SPIDR, CPT2, NOM1, GTF3C1, THUMPD3, PWP1, RRP1B, ARL2, SMARCE1, NLRP5, DNAJB9, ABHD14B, NARF, ZCCHC7, ZNF175, LARP4B, EMG1, GTF2H5, GEMIN4,
ABCB8, WDFY1, DDX56, PBRM1, SIRT6, NAA10, LRWD1, PNMA1, PRDM1, RBBP5, MTX2, VCX3A, PPM1D, DCTN3, RPS2, ANG, NRIP1, AATF, GNL3L, NOL8, SNAPC1, NOL7, CHD7, PRMT6, BAZ1B,
C1D, URB1, METTL22, EDF1, NF2, ATXN1, MRPS15, SLC30A5, MACROD2, RIOX1, NOVA1, NLE1, PIDD1, RPS9, KDM7A, ADARB1, RARA, ZNF506, WDR82, ZNF16, GTPBP4, N4BP1, NOP56, STAT1, NOL12,
RNF20, CDK8, CSTB, DDX28, CASP1, RPS3A, P3H4, S100A13, ITGB4, TULP3, STAG3, NOL10, TRMT10A, IFI16, RMP64, EXOSC10, MPHOSPH10, SETX, TSR1, LDOC1, UBTF, SDHAF2, ADAD2, TERT, ILF3,
WDR75, DDX54, ZFX, TAOK2, RAN, RASL11A, TMA16, TOP1, GRB2, POLR1E, SNX15, DDX24, RPL27, HABP4, HSD3B2, TP53, IGF2BP3, DDX23, FBLL1, FIGNL1, ZCCHC9, FBXO25, GZF1, ABCC4, CUTC,
VRK1, NOC2L, DGKQ, XPO6, MOB2, METTL5, NACC2, KRR1, DDX5, ARID5A, ZNF622, STAG2, DFFB, MYC, PELP1, PUM3, GORAB, SMARCA4, LIN28A, CTCF, GNL2, NOL11, RPL13, KIF2A, E2F5,
BYSL, RPL7A, ENDOV, MPHOSPH8, MCM3, BRIX1, JPT1, NOP58, WDR74, SMARCA5, DDX55, RBM34, RPF2, PIK3CB, GPER1, RPL7, MTUS1, HEATR1, SUV39H1, CAPN3, RBM28, PAX9, POP1, DKC1, H1-5,
HMGB2, RPS25, HOMEZ, XPC, RUNX3, UBXN8, LSM6, SIRT2, RETREG1, NSUN2, TAF13, RCL1, ETV6, TRA2A, ZBED6, LTB4R2, KIAA0319L, MPHOSPH6, CDCA8, FAM193B, RPL19, SRP19, NUCLEOLIN, NVL, ATXN3,
GABRG3, SIRT1, IER5, RPS6, ERI1, CCDC86, RPL34, TRIM68, CDC14C, RNF213, DDX53, ZZZ3, FEN1, CENPH, SAPCD2, TAF1D, SNRNP35, WASHC2C, CCNO, MAP1S, RPL13A, THAP2, SCD, MAPKBP1, DDRGK1,
MIF4GD, RRP1, SNAPC3, RRS1, CDC14B, COIL, ATM, CDK5RAP3, AKAP11, CDC14A, ARFIP2, WDR46, ANAPC11, MEAK7, RPL36, L3MBTL3, ZFY, FAM32A, HNRNPU, NOP14, NIP7, RBMY1B, MAD2L1BP, PDCD11, POP5,
SETMAR, ZPR1, PODXL, ALKBH2, DNTTIP1, RAD17, DNTTIP2, AKAP8, GNAI3, MNX1, CDC6, RBM4, SPTY2D1, GON7, PKMYT1, SMUG1, UCHL5, STON2, SHQ1, FRG1, NRDE2, SLC29A2, SIX1, PTPN6, BNIP2,
MARS1, E2F8, BMS1, WDR3, WDR12, REXO4, KAT6A, MCRS1, NRXN1, NEDD4, DEDD, PIMREG, TAF1B, SUZ12, MYO10, SMC2, PRDM5, ANP32B, ZNF202, LETMD1, FLNA, PRUNE2, MED1, EMX1, MDM2,
NUSAP1, HTD2, TSPYL1, TTC3, RBL2, SNU13, DDX27, PIN4, MRM2, CASP2, SPATS2L, MACROH2A1, RCN2, MEAF6, ORC4, UTP14A, UTP18, RPL11, RAD51, NAA50, RBIS, PA2G4, USP17L24, RGS12, RORA,
CEP85, JMJD6, PPID, EXOSC3, RPS3, DNAJC2, EBNA1BP2, DYNLT4, APEX1, SRSF9, MED27, NIFK, RPL35, ZC3H14, NKX2-1, GNAI1, LYAR, DOCK4, PTBP1, NOP53, DDX31, RABGEF1, IK, NBN, KATNBL1,
RBM19, NSUN5, FGF18, CDCA7L, NANOG, XPO1, POLGARF, RPL23A, SETD7, DOC2A, BRWD1, PLEKHM1, NOL9, RPS6KA6, AIRIM, PPM1E, NEK11, RPS27A, PNO1, VMP1, NUFIP1, SYNE1, RBMY1F, PDHA1, SFR1,
PRKDC, OASL, ELL3, CD1E, FMN2, DHX9, ACSL5, OSBP, RPAP2, AGTPBP1, KIF20B, ZNF207, SRP54, GOLGA3, HDHD3, POP7, EXOSC1, ZNF692, DEDD2, PLK4, FTSJ3, SAP30L, SCN5A, ZFP91, APTX,
EXOSC8, SURF6, RBMY1A1, GLI3, PLK3, EXOSC2, DDX18, ERGIC2, MRTO4, NPM3, CCNY, MRPS27, CHD3, ATF3, TAF1, TAF5, EEF1A1, CDKN1A, TRIM41, MYBBP1A, NOLC1, GCFC2, GRWD1, COG7, KIF2B,
BEND3, BUD23, AGPAT5, WRN, NOP16, RPL26, NPM1, BIRC5, DNAJC21, PYDC2, ZFC3H1, NLRP1, TXK, RPS10, POMT2, CYB561A3, PHF1, SRPK2, NOC4L, SDAD1, INSR, PDK3, CASK, PARN, CD180,
MRPS31, HAUS7, MBIP, CHD1, WDFY3, RSL24D1, TCOF1, RPS13, METTL1, RPL17, H1-8, EWSR1, TERF2IP, HOXD9, PRKRIP1, IPPK, HJURP, URB2, PAFAH1B2, ZNF593, MAGED2, XRN2, NOP2, HNRNPR, ADAR,
PPP1CC, COX10, KRI1, TXN2, RPS11, ZNF397, EXOSC6, C6orf89, PES1, GPATCH4, NUCKS1, PARP1, ACTR6, RRP12, MYCN, FXR1, BLM, PYHIN1, ETV4, UTP4, WASHC2A, DIMT1, AK5, RPS7, SUMO1,
SDCBP2, POLR1G, PHF6, RRN3, SDHA, CDKN2AIP, XRCC6, NOAZFP, CAMTA1, SKP2, KAT5, REXO2, POP4, RPS14, ADARB2, GET4, KLLN, WEE1, KLHL7, INTS4, TAF1C, RBM15B, NFX1, UTP11, YY1AP1,
CIPC, FCF1, NUDT16, CCND2, DDX47, HDAC8, ABL1, MNDA, SF3B3, AOPEP, KLF6, FBXO11, IFI35, SRSF5, MRPL40, H1-10, PPP1R12A, SPO11, RIOX2, TOP2A, FBXL22, PDHA2, ATP8B2, RRP9, NSUN5P1,
ISG20, MRPS9, RBMY1E, SIRT7, CHP2, RPS19BP1, RRP36, SPG11, NCAPD2, SPIN1, LOC100133315, HIRIP3, WDR36, ZNF146, VPS51, DHX37, AEN, ZMYND8, RPL5, GLI2, NIN, ABT1, ATXN1L, UTP3, MKI67,
RPP38, RPS19, MCM7, INO80B, CIAPIN1, RPL4
